Organism: Homo sapiens
Source: Enrichr library Enrichr Users Contributed Lists 2020
Set type: gene lists contributed by users
Resource: https://maayanlab.cloud/Enrichr

Genes (20):
ARHGAP12, GBF1, GIGYF2, JMJD1C, KCTD1, LARP4B, LIMS1, MAPRE2, MRPS27, NCOR2, OSBPL8, PCM1, PLCG2, RBPJ, SHOC2, SLC6A6, SMURF2, TMEM170B, TNS1, ZMIZ1

Set: p53r172h cSCC, dataset: 29dacb10ee96157d2280a62df6ecb520
